# cAMP response element binding

Organism: Caenorhabditis elegans
Source: Gene Ontology annotations
Aspect: molecular function
Evidence codes: IBA biological aspect of ancestor

Binding to a cyclic AMP response element (CRE), a short palindrome-containing sequence found in the promoters of genes whose expression is regulated in response to cyclic AMP.

Genes annotated directly (2):
- atf-7 (Transcription factor atf-7): enables, IBA
- crh-2 (CREB homolog crh-2): enables, IBA

Identifier: GO:0035497
Synonyms: cAMP-responsive element binding; CRE binding; cyclic AMP response element binding; cyclic-AMP response element binding; cyclic-AMP-responsive element binding
Parent terms: is a RNA polymerase II cis-regulatory region sequence-specific DNA binding
